Transcription factor: ZNF678 (zinc finger protein 678)
Species: Homo sapiens
Database: ChEA3 tissue library, cervix
Content: genes co-expressed with the factor in samples of this tissue

Co-expressed genes (300):
PANK3, PTAR1, ZFP62, ZNF680, SNX13, RANBP6, ZC3H11A, FAM76B, TTC14, VWDE, PRPF39, ZBTB26, BRWD1, PTPN4, NTAN1P2, RBAK, PHIP, RBM12B, ZNF572, MTX3, LTN1, ZNF248, KLHL31, ZBTB33, PAXBP1,
RNPC3, DMXL1, LRRC58, ALG10B, ZNF107, RLIM, RP11-192M23.1, ZBED5, PHOSPHO2, ZNF451, MFSD8, ZMYM2, ZNF449, USP45, ETAA1, ZNF644, TRMT13, ZNF189, XPO4, NR2C1, SMCHD1, THOC1, DENND11, EFCAB7, DYRK2,
PTCD3, TAS2R20, U2SURP, RABGGTB, ZDHHC23, ATL2, TAS2R64P, LCORL, LRP6, MYSM1, SLC35F5, ZGRF1, RP11-573D15.1, APC, CTAGE7P, TAF1D, CBR4, KLHL11, PLEKHA8, ANAPC4, TARBP1, RNF169, RP11-241F15.1, VCPIP1, FUBP1,
REV1, ZNF326, SLC25A36, PRP4K, PRPF40A, DCUN1D4, MED23, MRE11, LUC7L3, NCOA3, ZZZ3, FHIP2A, TTC21B, RP11-568G11.4, PTBP2, MTERF2, PUS7L, ZRANB2, YOD1, PKN2, ADAT2, PTPDC1, ZNF181, SLC5A3, TEX56P,
WDR35, RPGRIP1L, FAM185BP, RBMXL1, CCT6A2P, MTF2, ZNF207, SLC4A7, LRRC46, FZD3, CEP295, RANBP2, SKIC3, TAS2R63P, SACS, NUFIP2, CSPP1, ATP11C, CBX5P1, CEP290, TCERG1, RP11-474D14.2, RICTOR, ELK4, MKLN1,
ZSCAN12, NSMCE4A, ZBTB34, RP11-210N13.1, RBM26, JRKL, ZFAND1, DNA2, FAM185A, SIX4, CEP97, FAR1, ZNF121, PNISR, ANKRD20A8P, PDE4D, METTL4, TMX2P1, NDUFAF7, ANKRD10, FEM1B, RP11-384B12.2, KITLG, VPS13A, ZNF148,
MPHOSPH9, VPS54, TPP2, USP47, SAMD8, OTUD3, CRYZP1, CAPRIN2, EPM2AIP1, TLCD4-RWDD3, RBM45, EIF4A2, SHPRH, CEP120, ARL5A, DNM1L, USP34, MCM9, ANKRD36, ETNK1, PMCH, EDEM3, ZNF749, NKTR, PHF3,
ATP5F1AP10, ZNF510, DOP1A, ZBTB5, HNRNPDL, TIA1, ZNF300, TMEM161B, CENPF, RNF217, SOCS4, RP11-474L23.3, ACAD11, USP33, AC013267.1, GOLGB1, RP11-631M21.7, FBXO9, CCAR1, SMARCAD1, CCT6A3P, BIRC6, ZNF594, CD46, SMAD5,
PURA, GNPDA2, SENP6, ZNF37A, CHUK, ASB14, ANKRD26, DMTF1, GFOD1, ATM, ZXDA, TAS2R50, SETD6, PDIK1L, RP11-480G7.2, AC092881.1, EEF1AKMT2, MRPL15P1, ZKSCAN8, UBN2, RANBP3L, ZNF33A, WASHC4, WDR11, XRCC2,
BDP1, TRAPPC11, CPSF6, INTS2, UBR5, PRKD3, ANGEL2, PLPP6, FBXO22, RP11-564D11.3, SRSF11, KLHL15, CEP350, GUF1, CASD1, GK5, FZD4, ATR, YTHDC2, SS18, RMP64, RAVER2, KLHL9, KRIT1, DDX17,
CCDC93, ZNF81, RP11-289A15.1, BTAF1, DGKE, CREBZF, ZNF33B, ZBTB37, TMEM65, TDRD3, GEN1, RP11-384B12.3, DHX15, PRKAA2, SASS6, RP11-1070B7.3, RGPD8, NEU3, RP3-405J10.5, RP11-673D15.8, UGGT2, NAA35, FASTKD1, HECTD2, IBTK,
UBA5, MSANTD4, SRSF1, TEX15, MBLAC2, SMIM13, RP11-477E3.2, CPNE8, SYDE2, PRKAB2, POTEF, CRKL, RP11-107K17.2, SUPT20H, RBM25, TENT2, ZNF12, ERCC6L2, RGPD6, RO60, AP000866.1, CHD9, LPGAT1, AC083875.2, TMEM170B
